Organism: Homo sapiens
Source: Enrichr library ProteomicsDB 2020
Set type: proteins with high abundance in a cell line or tissue by mass spectrometry
Resource: https://www.proteomicsdb.org/

Genes (46):
FBXO11, BCOR, AHDC1, TNRC6C, TTC21B, REST, EPC1, TRERF1, SENP6, PHF21A, LATS1, SETDB1, ITGB8, FAAP100, SREBF2, RGL2, TNIK, MANSC1, LARP6, KDM6A, TBX3, TNRC18, CASZ1, FCER1G, POLI,
BARD1, ARHGAP39, CSPP1, ADAT1, PRUNE2, SNX14, USP40, STARD13, PLXNA2, NDEL1, PPL, TPCN1, PHF12, EVI5, COG4, LMTK2, SIK2, LYST, GTF2IRD1, ZBTB2, CBFA2T2

Gene set: Hematopoietic PBMC BTO:0001008 81213151614 replicate02-5
